Tuber melanosporum Mel28: curated Gene Ontology annotations
Source: UniProt-GOA
Evidence codes: IDA direct assay; ISS sequence or structural similarity

endoplasmic reticulum membrane (cellular component, GO:0005789)
- SEC11 (Signal peptidase complex catalytic subunit SEC11): located in, ISS

nucleus (cellular component, GO:0005634)
- GSTUM_00005390001 (Repressor of RNA polymerase III transcription MAF1): located in, IDA PMID:21058951
- GSTUM_00004767001 (DNA-directed RNA polymerase subunit): located in, IDA PMID:21058951

vacuolar membrane (cellular component, GO:0005774)
- GSTUM_00008325001 (Vacuolar membrane protease): located in, ISS

DNA-binding transcription factor activity (molecular function, GO:0003700)
- GSTUM_00005390001: enables, IDA PMID:21058951
- GSTUM_00004767001: enables, IDA PMID:21058951

signal peptidase activity (molecular function, GO:0009003)
- SEC11: enables, ISS

transcription by RNA polymerase II (biological process, GO:0006366)
- GSTUM_00005390001: involved in, IDA PMID:21058951
- GSTUM_00004767001: involved in, IDA PMID:21058951
